Organism: Schizosaccharomyces pombe
Source: PomBase single-locus phenotype annotations

Genes whose perturbation gives this phenotype (2):
- gsa1 (glutathione synthetase large and small subunit Gsa1): gsa1-G373D (amino_acid_mutation, Not assayed or wild type, cell growth assay) PMID:10219997
- hmt2 (sulfide-quinone oxidoreductase): hmt2delta (deletion, cell growth assay) PMID:11679064

Phenotype: normal growth on lead ion
A phenotype in which vegetative cell population growth is normal (i.e. indistinguishable from wild type) in a medium containing lead ions.
Identifier: FYPO:0000955
Synonyms: normal cell population growth in presence of lead ion; normal cell population growth on lead ion; normal vegetative cell population growth on lead ion
Parent terms: is a normal vegetative cell population growth
